Organism: Homo sapiens
Source: GenCC gene-disease validity submissions

Genes (45):
- ANG (angiogenin): supportive (autosomal dominant, Orphanet) PMID:20301623 PMID:23941283
- ANXA11 (annexin A11): supportive (autosomal dominant, Orphanet) PMID:28469040
- APEX1 (apurinic/apyrimidinic endodeoxyribonuclease 1): limited (autosomal dominant, Ambry Genetics)
- ARHGEF28 (Rho guanine nucleotide exchange factor 28): limited (semidominant, ClinGen) PMID:19488899 PMID:22835604; moderate (autosomal dominant, Genomics England PanelApp); moderate (autosomal recessive, Genomics England PanelApp)
- ARPP21 (cAMP regulated phosphoprotein 21): limited (autosomal dominant, ClinGen) PMID:8120638 PMID:29581509
- C9orf72 (C9orf72-SMCR8 complex subunit): supportive (autosomal dominant, Orphanet) PMID:24085347
- CAV1 (caveolin 1): limited (autosomal dominant, ClinGen) PMID:33264630 PMID:36937187
- CAV2 (caveolin 2): limited (autosomal dominant, ClinGen) PMID:33264630 PMID:36937187
- CCNF (cyclin F): limited (autosomal dominant, Ambry Genetics); supportive (autosomal dominant, Orphanet) PMID:27080313
- CFAP410 (cilia and flagella associated protein 410): limited (semidominant, ClinGen) PMID:26290490 PMID:27455348; supportive (autosomal dominant, Orphanet) PMID:26974433 PMID:27455348
- CHCHD10 (coiled-coil-helix-coiled-coil-helix domain containing 10): supportive (autosomal dominant, Orphanet) PMID:25113787 PMID:25113788
- CHMP2B (charged multivesicular body protein 2B): supportive (autosomal dominant, Orphanet) PMID:16807408 PMID:20352044
- CLEC4C (C-type lectin domain family 4 member C): limited (autosomal dominant, Ambry Genetics)
- CYLD (CYLD lysine 63 deubiquitinase): limited (autosomal dominant, Ambry Genetics)
- DAO (D-amino acid oxidase): limited (autosomal dominant, Ambry Genetics); moderate (autosomal dominant, Genomics England PanelApp); supportive (autosomal dominant, Orphanet) PMID:20368421 PMID:24085347
- DCTN1 (dynactin subunit 1): moderate (autosomal dominant, ClinGen) PMID:12627231 PMID:15326253
- DNAJC7 (DnaJ heat shock protein family (Hsp40) member C7): limited (autosomal dominant, Ambry Genetics); strong (autosomal dominant, ClinGen) PMID:25613900 PMID:26344197
- ERBB4 (erb-b2 receptor tyrosine kinase 4): supportive (autosomal dominant, Orphanet) PMID:24119685
- EWSR1 (EWS RNA binding protein 1): moderate (autosomal dominant, Genomics England PanelApp); limited (autosomal dominant, PanelApp Australia) PMID:22454397 PMID:29731676
- FIG4 (FIG4 phosphoinositide 5-phosphatase): supportive (autosomal dominant, Orphanet) PMID:24085347
- FUS (FUS DNA/RNA binding protein): definitive (autosomal dominant, Illumina) PMID:19251628 PMID:20660363; supportive (autosomal dominant, Orphanet) PMID:24085347
- GLE1 (GLE1 RNA export mediator): limited (autosomal dominant, ClinGen) PMID:9618489 PMID:25343993; supportive (autosomal dominant, Orphanet) PMID:25343993
- GLT8D1 (glycosyltransferase 8 domain containing 1): limited (autosomal dominant, ClinGen) PMID:20562862 PMID:24309898
- HNRNPA1 (heterogeneous nuclear ribonucleoprotein A1): supportive (autosomal dominant, Orphanet) PMID:23455423
- HNRNPA2B1 (heterogeneous nuclear ribonucleoprotein A2/B1): moderate (autosomal dominant, Genomics England PanelApp)
- LGALSL (galectin like): limited (unknown, ClinGen) PMID:30940688
- LRP12 (LDL receptor related protein 12): supportive (autosomal dominant, Orphanet) PMID:37339631
- MATR3 (matrin 3): supportive (autosomal dominant, Orphanet) PMID:24686783
- NEFH (neurofilament heavy chain): limited (autosomal dominant, ClinGen) PMID:7849698 PMID:8871580
- NUP50 (nucleoporin 50): limited (autosomal dominant, ClinGen) PMID:36670122
- OPTN (optineurin): supportive (autosomal dominant, Orphanet) PMID:24085347
- PCDHA9 (protocadherin alpha 9): limited (autosomal recessive, Ambry Genetics)
- PFN1 (profilin 1): supportive (autosomal dominant, Orphanet) PMID:22801503 PMID:23428184
- PPIA (peptidylprolyl isomerase A): limited (autosomal dominant, PanelApp Australia) PMID:34972208
- PRPH (peripherin): limited (autosomal dominant, ClinGen) PMID:1206566 PMID:3339087
- RAPGEF2 (Rap guanine nucleotide exchange factor 2): limited (autosomal dominant, Ambry Genetics)
- SOD1 (superoxide dismutase 1): supportive (autosomal dominant, Orphanet) PMID:20301623 PMID:23941283
- SPTLC2 (serine palmitoyltransferase long chain base subunit 2): strong (autosomal dominant, ClinGen) PMID:36966328 PMID:38041679
- SQSTM1 (sequestosome 1): supportive (autosomal dominant, Orphanet) PMID:22084127 PMID:23303844
- SS18L1 (SS18L1 subunit of BAF chromatin remodeling complex): limited (autosomal dominant, ClinGen) PMID:14716005 PMID:23708140; moderate (autosomal dominant, Genomics England PanelApp)
- TAF15 (TATA-box binding protein associated factor 15): limited (autosomal dominant, ClinGen) PMID:21438137 PMID:22065782
- TARDBP (TAR DNA binding protein): supportive (autosomal dominant, Orphanet) PMID:24085347
- UBQLN2 (ubiquilin 2): supportive (autosomal dominant, Orphanet) PMID:24085347
- VAPB (VAMP associated protein B and C): supportive (autosomal dominant, Orphanet) PMID:20301623 PMID:23941283
- VCP (valosin containing protein): supportive (autosomal dominant, Orphanet) PMID:24085347

Shown not to apply (2):
- EWSR1 : disputed evidence (unknown, ClinGen) PMID:22454397 PMID:23975937
- DAO : refuted evidence (autosomal dominant, ClinGen) PMID:20368421 PMID:20538972

Disease: amyotrophic lateral sclerosis
Identifier: MONDO:0004976
